Cephalophorus callipygus: curated Gene Ontology annotations
Source: UniProt-GOA
Evidence codes: ISS sequence or structural similarity

mitochondrial inner membrane (cellular component, GO:0005743)
- MT-CYB (Cytochrome b): located in, ISS
